Organism: Mus musculus
Source: miEAA, miRWalk GO mature

microRNAs (3):
mmu-miR-124-3p mmu-miR-181a-5p mmu-miR-301b-3p

microRNA set: GO0000164 protein phosphatase type 1 complex
